Organism: Homo sapiens
Source: Harmonizome dataset GO Biological Process Annotations 2025
Set type: biological process
Association: gene-biological process associations from curated gene annotations
Measurement: association by literature curation

Genes (17):
- ACTR10 (actin related protein 10)
- DST (dystonin)
- DYNC1H1 (dynein cytoplasmic 1 heavy chain 1)
- FBXW11 (F-box and WD repeat domain containing 11)
- HAP1 (huntingtin associated protein 1)
- KIF1A (kinesin family member 1A)
- KIF1B (kinesin family member 1B)
- KIF1C (kinesin family member 1C)
- KIF5A (kinesin family member 5A)
- KIF5B (kinesin family member 5B)
- METAP1 (methionyl aminopeptidase 1)
- MGARP (mitochondria localized glutamic acid rich protein)
- MPP2 (MAGUK p55 scaffold protein 2)
- NEFL (neurofilament light chain)
- PAFAH1B1 (platelet activating factor acetylhydrolase 1b regulatory subunit 1)
- SOD1 (superoxide dismutase 1)
- TMEM108 (transmembrane protein 108)

Gene set: retrograde axonal transport
Link: http://amigo.geneontology.org/amigo/term/GO:0008090
